# RPS6KA2

Organism: Homo sapiens
Source: miEAA, NPInter mature

microRNAs (4):
- hsa-miR-1185-5p
- hsa-miR-2117
- hsa-miR-4307
- hsa-miR-514b-3p
